Chro (Chromator) (part 2 of 2)
Drosophila melanogaster, GTRD 18.06

Method: at least one ChIP-seq meta-cluster of the factor in the promoter, -1000 to +100 bp from the transcription start site

Bound genes, continued:
fln, Flo2, flr, flw, Fmr1, foi, FoxK, Fpps, fra, frc, FRG1, frj, Frl, frtz, fs(1)h, fs(1)K10, fs(1)Yb, Fs(2)Ket, fsd, Fsn, ftz-f1, fu, FucT6, FucTB, Fur1,
fwd, fwe, fy, fz3, fz4, fzr, fzy, g, G9a, GAA1, Gabat, GABPI, Gale, galectin, Galk, galla-1, galla-2, Galphai, Galphao, Galphaq, Galphas, gammaCOP, gammaTub37C, GAPcenA, Gapdh1,
Gapvd1, Gar1, garz, GatA, GATAd, GatB, GatC, gb, gbb, Gbeta13F, Gbeta76C, GC1, GCC185, GckIII, gcl, Gclc, Gclm, GCS1, GCS2alpha, GCS2beta, Gdap2, gdl, Ge-1, gek, Gem2,
Gem3, geminin, Gen, Gfat2, gfzf, Gga, Ggamma1, ghi, gig, GIIIspla2, Gint3, Girdin, gish, Git, Gk1, Gk2, gkt, GLaz, GlcAT-I, GlcAT-S, GlcT, Gle1, Glg1, GlnRS, glo,
Glo1, Glos, glu, GluProRS, Glyat, GlyRS, Glys, GM130, Gmer, GMF, Gmppa, Gmppb, Gnf1, Gnpat, Gnptab, gny, goe, Golgin104, Golgin84, Golgin97, Gorab, Gos28, Got1, Gp150, Gp210,
Gp93, Gpat4, Gpdh1, Gpdh3, GPHR, gpp, Gprk1, Gprk2, Gr63a, Gr97a, Graf, GramD1B, Grasp65, grau, Grip71, Grip84, Grip91, gro, grp, Grp170, grsm, Grx5, Gs1l, GstE13, GstE14,
GstO1, GstT2, GstT3, Gtpx, gudu, Gug, gukh, gw, gwl, GXIVsPLA2, Gyc76C, Gyf, gzl, H, Hacd2, Hacl, Hakai, hang, Hap40, Haspin, Hat1, hay, HBS1, Hcf, Hcs,
hd, HDAC1, HDAC3, HDAC4, HDAC6, hdm, hebe, Hecw, heix, Hel25E, Hel89B, Helz, Hem, HemK1, HemK2, Hen1, heph, her, HERC2, Herc4, Herp, Hers, Hexim, hfp, hfw,
Hgsnat, Hil, Hinfp, HINT1, HIP-R, Hip1, Hip14, Hipk, HIPP1, Hira, His2Av, His3.3A, His3.3B, His4r, HisCl1, HisRS, hiw, Hmbs, Hmgcr, Hmgs, Hmt-1, Hmt4-20, Hmu, hng1, hng2,
HnRNP-K, Ho, hob, homer, hook, hop, HP1b, HP4, HP5, Hpf1, Hph, hpo, hppy, Hpr1, hpRNA:CR18854, HPS1, HPS4, Hr39, Hr78, Hr96, Hrb27C, Hrb87F, Hrb98DE, hrg, hrm,
Hrs, Hs6st, Hsc20, Hsc70-3, Hsc70-4, Hsc70-5, Hsdl2, Hsepi, Hsf, Hsl, Hsp110, Hsp60A, Hsp68, Hsp83, HSPC300, htk, HtrA2, hts, htt, Hus1-like, HUWE1, Hyccin, hyd, Hydr1, Hyls1,
hyx, hzg, I-2, Ibf1, Ibf2, Ice1, Ice2, icln, Icmt, ida, idc, Ide, Idh, Idh3a, Idh3b, Idh3g, Idi, if, ifc, Ifrd1, IFT43, IFT52, IKKbeta, IKKepsilon, IleRS,
Ilk, imd, Iml1, inaE, inc, Incenp, indra, Indy, Ing3, Ino80, INPP5E, InR, IntS10, IntS12, IntS14, IntS2, IntS6, IntS8, IntS9, Invadolysin, Ip259, IPIP, Ipk1, Ipk2, iPLA2-VIA,
Ipo9, Ipp, Ir31a, Ir60b, Ir60e, Irbp, Irbp18, Irc, Ire1, Irp-1A, Iru, IscU, Isha, Iswi, Itgbn, Itpr, ix, jagn, janA, janB, jar, Jarid2, Jasper, jb, JhI-21,
jigr1, JIL-1, jing, JMJD4, JMJD7, Jon65Ai, Josd, Jra, jub, jumu, Jupiter, jvl, Jwa, Kap-alpha1, Kap-alpha3, Kap3, Karybeta3, Kat60, kat80, kcc, Kcmf1, Kdm2, Kdm3, Kdm4B, Kdm5,
kdn, Kdsr, Keap1, Kebab, kel, ken, kermit, key, Khc, Khc-73, kibra, Kif3C, kin17, kipf, kis, klar, Klc, KLHL18, Klp10A, Klp31E, Klp64D, Klp67A, Klp68D, Klp98A, Kmn1,
Kmn2, koi, Kots, Kpc1, Kpc2, Kr-h2, kra, kri, Krn, KrT95D, krz, ksh, ksr, kst, kto, Ku80, kud, kug, kuk, Kul, kune, kuz, Kyat, kz, l(1)10Bb,
l(1)G0004, l(1)G0020, l(1)G0289, l(1)G0320, l(2)05287, l(2)05714, l(2)09851, l(2)34Fd, l(2)37Bb, l(2)37Cb, l(2)37Cd, l(2)dtl, l(2)gd1, l(2)k01209, l(2)k05819, l(2)k09022, l(2)k09848, l(2)k09913, l(2)k10201, l(2)k14505, l(3)04053, l(3)05822, l(3)72Dn, l(3)73Ah, l(3)76BDm,
l(3)87Df, l(3)mbt, l(3)psg2, L2HGDH, La, Lac, lace, Lam, Lamp1, Lamtor1, Lamtor2, Lamtor4, Lamtor5, LanB1, lap, Lap1, Lar, lark, larp, Larp4B, Larp7, Las, Lasp, lbk, LBR,
Lcp9, Ldaf1, ldbr, lds, Leash, lectin-22C, lectin-24Db, lectin-33A, Lerp, Letm1, LeuRS-m, levy, Lhr, lig, lili, lilli, LIMK1, lin, lin-52, Lint-1, Lint-O, Liprin-alpha, Liprin-beta, Lipt1, Lipt2,
Lis-1, Lk6, Lkb1, lmgA, lmgB, Lmpt, lncRNA:CR32027, lncRNA:CR32368, lncRNA:CR32582, lncRNA:CR33963, lncRNA:CR41257, lncRNA:CR42549, lncRNA:CR42646, lncRNA:CR42861, lncRNA:CR42862, lncRNA:CR43130, lncRNA:CR43144, lncRNA:CR43148, lncRNA:CR43241, lncRNA:CR43242, lncRNA:CR43496, lncRNA:CR43685, lncRNA:CR43686, lncRNA:CR43765, lncRNA:CR43808,
lncRNA:CR43857, lncRNA:CR43958, lncRNA:CR43967, lncRNA:CR43995, lncRNA:CR44068, lncRNA:CR44092, lncRNA:CR44103, lncRNA:CR44127, lncRNA:CR44209, lncRNA:CR44294, lncRNA:CR44299, lncRNA:CR44392, lncRNA:CR44440, lncRNA:CR44458, lncRNA:CR44517, lncRNA:CR44536, lncRNA:CR44556, lncRNA:CR44759, lncRNA:CR44784, lncRNA:CR44809, lncRNA:CR44814, lncRNA:CR44826, lncRNA:CR44895, lncRNA:CR44966, lncRNA:CR44986,
lncRNA:CR44994, lncRNA:CR45181, lncRNA:CR45187, lncRNA:CR45212, lncRNA:CR45221, lncRNA:CR45298, lncRNA:CR45321, lncRNA:CR45433, lncRNA:CR45444, lncRNA:CR45463, lncRNA:CR45471, lncRNA:CR45472, lncRNA:CR45474, lncRNA:CR45475, lncRNA:CR45478, lncRNA:CR45530, lncRNA:CR45618, lncRNA:CR45632, lncRNA:CR45660, lncRNA:CR45670, lncRNA:CR45939, lncRNA:CR46064, lncRNA:CR46119, lncRNA:CR46257, lncRNA:CR46258,
lncRNA:CR46268, lncRNA:Hsromega, Lnk, Lnpk, loco, loj, lok, lolal, lost, LPCAT, Lpin, Lpt, lqf, lqfR, Lrch, LRP1, Lrp4, LRR, Lrr47, Lrrk, Lsd-1, LSm-4, Lsm10, Lsm12a, LSm3,
LSm7, Ltn1, LTV1, lute, lva, lwr, LysRS, Lztr1, m-cup, M1BP, M6, Mad, Mad1, mad2, Madm, maf-S, Maf1, Magi, mago, MagR, magu, mahe, mahj, mam, MAN1,
Manf, Map205, Map60, MAPk-Ak2, Mapmodulin, Marf, Marf1, mars, mask, Mat1, Mat89Ba, mats, Mau2, Max, mbc, MBD-like, MBD-R2, mbf1, Mbs, mbt, Mccc1, Mcm10, Mcm2, Mcm5, Mcm6,
Mco4, MCPH1, Mcr, MCTS1, MCU, Mdh1, Mdh2, mdlc, mdu, me31B, Med, MED1, MED10, MED11, MED14, MED15, MED16, MED17, MED19, MED20, MED21, MED22, MED23, MED24, MED25,
MED26, MED27, MED30, MED4, MED6, MED7, MED8, MED9, Mef2, mEFTs, Megf8, mei-217, mei-218, mei-38, mei-41, mei-9, mei-P22, mei-P26, mei-S332, mei-W68, Meics, meigo, Mekk1, Meltrin, Membrin,
Men-b, MEP-1, Mer, Mesh1, MESK2, MESR4, MESR6, Mettl2, Mettl3, Mettl4, Mettl5, Mfap1, Mfe2, mfrn, MFS10, MFS16, MFS17, Mgat1, Mgat2, Mgat4a, mge, mgr, Mgtor, mh, Mhcl,
mi, Mi-2, mia, mib1, mib2, Mic26-27, Mical, MICAL-like, MICU1, Miga, milt, mim, Mink, mip120, mip130, mip40, mir-1008, mir-11182, mir-2496, mir-2501, mir-303, mir-308, mir-318, mir-3641, mir-3643,
mir-3645, mir-4910, mir-4918, mir-4942, mir-4949, mir-4957, mir-4974, mir-4980, mir-9384, mir-982, mir-994, mir-995, Miro, Mis12, Mitofilin, mkg-p, Mkk4, MKP-4, Mkrn1, Mks1, Mlc-c, mldr, mle, MME1, Mms19,
mms4, mmy, Mnat9, mnb, MnM, Mnn1, Mo25, Mob2, Mob4, Moca-cyp, Mocs1, Mocs2A, Mocs2B, mod, mod(mdg4), Moe, mof, Mon1, Mondo, mop, mor, Mos, Mov10, Mpc1, Mpcp2,
Mpp6, Mppe, Mps1, mre11, mRF1, MRG15, MrgBP, Mrgn1, mri, mrj, Mrm2, mrn, mRNA-cap, MRP, mRpL1, mRpL10, mRpL11, mRpL12, mRpL13, mRpL15, mRpL16, mRpL17, mRpL18, mRpL19, mRpL2,
mRpL20, mRpL21, mRpL22, mRpL23, mRpL3, mRpL33, mRpL34, mRpL35, mRpL37, mRpL39, mRpL4, mRpL41, mRpL42, mRpL44, mRpL47, mRpL48, mRpL49, mRpL50, mRpL51, mRpL52, mRpL53, mRpL54, mRpL55, mRpS10, mRpS11,
mRpS14, mRpS16, mRpS17, mRpS18A, mRpS18C, mRpS2, mRpS21, mRpS22, mRpS23, mRpS25, mRpS26, mRpS29, mRpS30, mRpS31, mRpS33, mRpS34, mRpS6, Mrtf, mrva, ms(3)K81, msb1l, MSBP, msd1, Msh6, msk,
msl-1, msl-3, msn, msps, mst, Mst36Fa, Mst85C, Mt2, MTA1-like, Mtap, mtd, mTerf3, mTerf5, MTF-1, mtgo, mth, mthl1, mthl14, mthl15, mthl2, mthl7, Mtl, mtm, Mtmr6, MtnA,
mTor, Mtp, MTPAP, Mtpbeta, Mtr4, mts, mtsh, mtSSB, mu2, muc, mud, Mul1, Mur2B, mura, mus101, mus201, mus301, mus312, mus81, muskelin, mute, Mvb12, Mvd, Mvk, Mvl,
mxc, mxt, Myb, Mybbp1A, myd, Myd88, myo, Myo31DF, Myo61F, MYPT-75D, mys, Mys45A, Myt1, N, Naa15-16, Naa20A, Naa30A, Naa35, Naa40, Naa60, Naa80, Nab2, Nacalpha, nAChRbeta3, NaCP60E,
Nadk1b, Nadk2, Nak, nan, nanos, NANS, Nap1, NaPi-III, Nasp, NAT1, Naus, Naxe, Nbr, NC2alpha, NC2beta, Nca, ncd, nclb, ncm, Ncoa6, Nct, ND-13B, ND-15, ND-18, ND-19,
ND-20, ND-23, ND-24, ND-30, ND-39, ND-49, ND-51, ND-75, ND-ACP, ND-AGGG, ND-ASHI, ND-B14, ND-B14.5A, ND-B14.5B, ND-B15, ND-B16.6, ND-B17, ND-B18, ND-B22, ND-B8, ND-MLRQ, ND-MNLL, ND-MWFE, ND-SGDH, Ndc1,
Ndc80, Ndf, Ndfip, NdufA3, NdufV3, neb, Neb-cGP, Nedd4, Nedd8, Nelf-A, NELF-B, Nelf-E, Nemp, nemy, Neos, Nep1, Nep7, Nepl8, nero, nes, nesd, neur, Nf-YA, Nf-YB, Nf-YC,
Nf1, NFAT, Nhe3, NHP2, Nin, ninaG, NiPp1, Nipped-A, Nipped-B, Nipsnap, NitFhit, NKAIN, Nle, Nlp, nmd, Nmd3, Nmda1, nmdyn-D6, Nmnat, nmo, Nmt, Nnf1a, Nnf1b, Nnk, NO66,
Noa36, Noc2, Noc3, nocte, nod, noi, nom, Non1, Non2, Non3, nonA, nonA-l, nonC, Nop10, Nop17l, nop5, Nop56, Nop60B, nopo, Nopp140, norpA, not, Not1, Not3, NP15.6,
Npc1a, Nph, Npl4, Nprl2, Nprl3, Nrg, nrv2, Nrx-IV, Ns1, Ns2, Ns3, NSD, Nse1, Nse4, Nsf2, nsl1, nSMase, Nt5a, Nt5c, ntc, Ntf-2, Ntf-2r, Ntmt, NTPase, NtR,
Nuak, Nubp1, Nubp2, Nubpl, NUCB1, nudC, nudE, nuf, Nuf2, Nufip, Nulp1, Nup107, Nup133, Nup153, Nup154, Nup160, Nup188, Nup205, Nup214, Nup35, Nup358, Nup37, Nup44A, Nup50, Nup54,
Nup58, Nup62, Nup75, Nup93-1, Nup93-2, Nup98-96, Nurf-38, nwk, nxf2, Nxf3, O-fut2, oaf, Oatp30B, obe, Obp47b, Obp93a, Ocrl, Oda, Odj, Oga, Ogdh, Ogg1, okr, omd, Opa1,
Opbp, opm, or, Or67b, Or9a, Orai, orb, Orc2, Orc3, Orc4, Orc5, Orc6, ORMDL, Orp8, osa, Osbp, Oseg1, osi, Ost48, OstDelta, Ote, ova, ox, OXA1L, oxt,
oys, p115, p120ctn, p23, p24-1, p38a, p38b, p47, p53, P58IPK, P5CDh1, P5cr, P5cr-2, pAbp, Pabp2, pad, Paf-AHalpha, pain, Paip1, Paip2, Pak, Pak3, Pal1, pall, pan,
PAN2, PAN3, Panx, papi, PAPLA1, Papss, par-1, par-6, Paris, park, pasha, pasi1, pasi2, Pask, Past1, Pat1, Patj, Patr-1, Patronin, Patsas, pav, Pax, pbl, Pbp49, Pbp95,
Pc, Pcf11, pch2, PCID2, Pcif1, pck, Pcl, pcm, Pcmt, PCNA, PCNA2, pcs, pcx, Pcyt1, PDCD-5, Pde11, Pde9, Pdha, Pdhb, Pdk, Pdp, pds5, Pdss2, PDZ-GEF, Pect,
Pef, PEK, pen-2, Pep, Pex1, Pex10, Pex11ab, Pex11c, Pex12, Pex13, Pex14, Pex16, Pex19, Pex2, Pex3, Pez, Pfdn1, Pfdn4, Pfdn5, Pfdn6, Pfrx, Pgam5, Pgant1, Pgant3, Pgant6,
PGAP1, PGAP2, PGAP3, PGAP5, Pgd, Pgi, Pgk, Pgls, Pglym78, Pgm1, Pgm2a, PGRP-LD, PGRP-LE, PGS1, Phae1, Phax, Phb1, PheRS-m, Phf5a, Phf7, PhKgamma, Phm, pho, phr, Phs,
phtf, PI31, Pi3K21B, Pi3K68D, Pi3K92E, Pi4KIIalpha, Pi4KIIIalpha, pic, PICK1, pico, pie, Piezo, Pif1, Pif1A, Pif1B, PIG-B, PIG-C, PIG-H, PIG-K, PIG-M, PIG-N, PIG-Q, PIG-T, PIG-U, PIG-V,
PIG-Wa, PIG-Wb, PIG-Z, pigeon, pigs, Pih1D1, pim, Pink1, Pino, pins, PIP4K, pippin, pira, Pis, Pisd, pit, pita, Pits, Pitslre, piwi, Pka-C1, Pka-C3, Pka-R1, Pka-R2, pkaap,
Pkc98E, Pkn, Plap, Plc21C, Pldn, Plekhm1, PlexA, PlexB, Pli, pll, Plod, Plp, plu, plx, PMCA, Pmi, Pmm2, PMP34, Pms2, pn, Pngl, PNKP, Pnn, PNPase, pns,
pnut, PNUTS, Poc1, pod1, poe, Pof, PolA1, PolA2, PolD1, PolD3, POLDIP2, PolE2, PolG2, polo, PolQ, Polr1B, Polr1C, Polr1E, Polr1F, Polr1H, Polr2A, Polr2C, Polr2E, Polr2F, Polr2H,
Polr2I, Polr2J, Polr2L, Polr2M, Polr3A, Polr3C, Polr3F, Polr3H, Polr3I, PolrMT, polybromo, PolZ1, Pomp, pont, Pop1, Pop2, Pop4, Pop5, por, porin, POSH, Pp1-87B, Pp1alpha-96A, Pp2A-29B, Pp2B-14D,
Pp2C1, Pp4-19C, ppan, Ppat-Dpck, Ppcdc, Ppcs, PpD3, ppk29, ppk5, ppl, PPO3, Ppox, PPP4R2r, pps, Ppt1, Ppt2, PpV, pr, prage, PRAS40, Prat, prd1, pre-mod(mdg4)-AA, pre-mod(mdg4)-AB, pre-mod(mdg4)-AD,
pre-mod(mdg4)-AE, pre-mod(mdg4)-B, pre-mod(mdg4)-C, pre-mod(mdg4)-E, pre-mod(mdg4)-G, pre-mod(mdg4)-H, pre-mod(mdg4)-I, pre-mod(mdg4)-J, pre-mod(mdg4)-K, pre-mod(mdg4)-L, pre-mod(mdg4)-N, pre-mod(mdg4)-O, pre-mod(mdg4)-P, pre-mod(mdg4)-T, pre-mod(mdg4)-U, pre-mod(mdg4)-V, pre-mod(mdg4)-W, pre-mod(mdg4)-X, pre-mod(mdg4)-Y, pre-mod(mdg4)-Z, prel, Prestin, prg, Prim2, primo-1,
PRL-1, prod, promL, Prosalpha2, Prosalpha3, Prosalpha4, Prosalpha5, Prosalpha6, Prosalpha7, Prosap, Prosbeta1, Prosbeta2, Prosbeta2R2, Prosbeta3, Prosbeta4, Prosbeta5, Prosbeta6, Prosbeta7, Prp18, Prp19, Prp3, Prp31, Prp38, Prp39, Prp40,
Prp4k, Prp5, Prp6, Prp8, Prtl99C, prtp, Prx2, Prx3, Prx4, Prx5, Prx6a, Psa, Psf1, Psf2, Psf3, Psi, Psn, psq, pst, Pten, pths, Ptip, PTP-ER, Ptp10D, Ptp4E,
Ptp52F, Ptp61F, Ptp69D, Ptpa, Ptpmeg, puc, puf, pug, pum, puml, Pur-alpha, Pus1, Pus10, Pus7, put, Pvr, px, Pxt, pygo, PyK, Pym, pyx, pzg, QIL1, qkr54B,
qkr58E-1, qkr58E-2, qm, Qsox1, qtc, r, r-l, r2d2, Rab1, Rab10, Rab11, Rab14, Rab18, Rab19, Rab2, Rab21, Rab23, Rab26, Rab27, Rab30, Rab35, Rab39, Rab4, Rab40, Rab5,
Rab6, Rab7, Rab8, Rabex-5, RabGGTa, RabGGTb, RabX1, Rac1, Rack1, Rad23, rad50, Rad51D, Rad60, Rad9, Rae1, Raf, RAF2, RagA-B, RagC-D, Rai1, Rala, RalGPS, Ran, Ranbp16, Ranbp21,
RanBP3, RanBPM, Rap1, Rap2l, raptor, ras, Ras64B, Ras85D, RasGAP1, raskol, Rassf, RASSF8, Rat1, Ravus, rb, Rb97D, Rbbp5, Rbcn-3A, Rbcn-3B, Rbf, Rbf2, Rbfox1, Rbm13, Rbp1, Rbp1-like,
Rbpn-5, Rbsn-5, Rca1, Rcc1, Rcd-1, Rcd2, Rcd4, Rcd5, rdgA, rdgBbeta, rdx, RecQ5, ReepA, ReepB, Reepl1, ref(2)P, Ref1, REG, Regnase-1, regucalcin, Rel, Remo, rempA, Reps, rept,
REPTOR, retm, Rev1, RfC3, RfC38, RfC4, RFeSP, Rfk, Rfx, rg, Rga, rgr, Rh4, Rhau, rhea, Rheb, rho-7, Rho1, RhoBTB, RhoGAP100F, RhoGAP15B, RhoGAP19D, RhoGAP1A, RhoGAP54D, RhoGAP68F,
RhoGAP71E, RhoGAP92B, RhoGAP93B, RhoGAPp190, RhoGDI, RhoGEF3, RhoGEF4, RhoU, Ric, ric8a, Rich, rictor, Rif1, rig, Rilpl, Rim2, rin, Rint1, RIOK1, RIOK2, Rip11, Ripalpha, rl, Rlb1, Rlip,
Rm62, Rme-8, RN-tre, RNASEK, RNaseX25, RNaseZ, Rnb, Rnf11, Rnf146, RNF220, rngo, rnh1, rno, Rnp4F, RnpS1, RnrS, ro, robo1, Roc1a, Roc2, rod, Roe1, rogdi, roh, Rok,
Root, Rop, roq, row, Rox8, RPA1, Rpi, RpL10, RpL10Ab, RpL11, RpL12, RpL13, RpL13A, RpL14, RpL15, RpL17, RpL18, RpL18A, RpL19, RpL21, RpL22, RpL23, RpL23A, RpL24, RpL24-like,
RpL26, RpL27, RpL27A, RpL28, RpL29, RpL3, RpL30, RpL31, RpL32, RpL34a, RpL34b, RpL35, RpL35A, RpL36, RpL36A, RpL37-1, RpL37A, RpL38, RpL39, RpL4, RpL40, RpL41, RpL5, RpL6, RpL7,
RpL7-like, RpL7A, RpL8, RpL9, RpLP0, RpLP0-like, RpLP2, Rpn1, Rpn10, Rpn11, Rpn12, Rpn13, Rpn2, Rpn3, Rpn5, Rpn6, Rpn8, Rpn9, Rpp14a, Rpp14b, Rpp20, Rpp21, Rpp30, RpS10b, RpS11,
RpS13, RpS14a, RpS14b, RpS15, RpS15Aa, RpS15Ab, RpS16, RpS17, RpS18, RpS19a, RpS19b, RpS2, RpS20, RpS21, RpS23, RpS24, RpS25, RpS26, RpS27, RpS27A, RpS28a, RpS28b, RpS29, RpS3, RpS30,
RpS3A, RpS4, RpS5a, RpS6, RpS7, RpS8, RpS9, Rpt1, Rpt2, Rpt3, Rpt3R, Rpt4, Rpt5, Rpt6, Rrp40, Rrp42, Rrp45, Rrp47, Rrp5, Rrp6, Rs1, rswl, Rtc1, RtcB, Rtel1,
Rtf1, RtGEF, Rtnl1, Rtnl2, rtv, Rubicon, rudhira, rumi, rump, rush, rut, rux, RYBP, S, S1P, S6k, S6kII, S6KL, Sac1, Saf-B, Saf6, SAK, Sam-S, SamDC, san,
Sans, Sap-r, Sap130, Sap30, Sap47, Sar1, Sara, Sas-4, Sas-6, Sas10, sav, sax, sba, Sbat, Sbds, Sbf, sbr, Sc2, SC35, SCaMC, Scamp, SCAR, scaRNA:MeU5-C46, scaRNA:MeU5-G38, scat,
SCCRO, SCCRO3, SCCRO4, Sce, sced, Scgalpha, Scgbeta, Schip1, schlank, Scm, scny, Scox, ScpX, scra, scramb1, scrib, Scsalpha1, ScsbetaA, ScsbetaG, scu, sd, Sdc, SdhA, Sdhaf3, SdhB,
SdhBL, SdhC, SdhD, sds22, Sec10, Sec13, Sec16, Sec20, Sec23, Sec24AB, Sec24CD, Sec3, Sec31, Sec6, Sec61alpha, Sec61beta, Sec61gamma, Sec63, Sec71, Sec8, Secp43, SecS, sei, sel, SelG,
SelR, SelT, Sem1, Sema1b, Sema2a, senju, Septin1, Septin2, Septin4, SERCA, Serinc, SerT, sesB, Set, Set1, Set2, Set8, Setd3, Setx, SF2, Sf3a1, Sf3a2, Sf3b1, Sf3b2, Sf3b3,
Sf3b5, Sf3b6, sfl, Sfmbt, Sfp24F, Sfp26Ad, Sfxn2, Sgf11, Sgf29, sgg, sgl, sgll, Sgt, Sgt1, Sh3beta, SH3PX1, shams, Shc, shg, shi, Shmt, shot, shrb, shtd, shv,
sicily, sick, side-VII, sigmar, Sik3, sima, simj, Sin1, Sin3A, sina, sinu, sip2, sip3, Sirt1, Sirt2, Sirt4, Sirt6, Sirt7, Sirup, siz, skd, Ski6, Skp2, SkpA, SkpB,
sktl, sky, sl, Slbp, Slc25A46a, Sld5, sle, slgA, Slh, sli, Slik, slim, Slip1, SLIRP2, sll, Slmap, slmb, slmo, slo, sloth1, sloth2, slpr, Slu7, slv, smash,
SMC1, SMC2, SMC3, SMC6, SmD1, SmD2, SmD3, SmE, smg, Smg5, Smg6, smid, smo, Smox, Sms, SMSr, Smu1, Smurf, Smyd4-4, Smyd5, snama, Snap24, Snap29, Snapin, sncRNA:204,
sncRNA:641, sncRNA:649, sncRNA:CR43603, snf, SNF4Agamma, Snm1, sno, Snoo, snoRNA:229, snoRNA:291, snoRNA:2R:9445205, snoRNA:2R:9445410, snoRNA:gcl-a, snoRNA:Irbp-a, snoRNA:M, snoRNA:Me18S-A1576, snoRNA:Me18S-A469, snoRNA:Me18S-C1096, snoRNA:Me18S-C1366, snoRNA:Me18S-C1831, snoRNA:Me18S-C419, snoRNA:Me18S-G1620, snoRNA:Me28S-A1666a, snoRNA:Me28S-A2113, snoRNA:Me28S-A3407a,
snoRNA:Me28S-A774a, snoRNA:Me28S-A774b, snoRNA:Me28S-C2645a, snoRNA:Me28S-C2645b, snoRNA:Me28S-C2645c, snoRNA:Me28S-C3227a, snoRNA:Me28S-C3227b, snoRNA:Me28S-G2173, snoRNA:Me28S-G3081a, snoRNA:Me28S-G3253, snoRNA:Me28S-G3255a, snoRNA:Me28S-G980, snoRNA:Me28S-U2134a, snoRNA:Me28S-U2134b, snoRNA:Me28S-U3344a, snoRNA:Or-aca2, snoRNA:Or-aca5, snoRNA:Or-CD11a, snoRNA:Or-CD11b, snoRNA:Or-CD11c, snoRNA:Or-CD8, snoRNA:Psi18S-1086, snoRNA:Psi18S-1275, snoRNA:Psi18S-1295, snoRNA:Psi18S-920,
snoRNA:Psi18S-996, snoRNA:Psi28S-1153, snoRNA:Psi28S-1232, snoRNA:Psi28S-2444, snoRNA:Psi28S-2562, snoRNA:Psi28S-2626, snoRNA:Psi28S-2648, snoRNA:Psi28S-2949, snoRNA:Psi28S-3308, snoRNA:SC35-b, snoRNA:U14:30Ea, snoRNA:U49:66Da, Snp, Snr1, Snrk, snRNA:U5:35D, snRNP-U1-70K, snRNP-U1-C, SNRPG, Snx1, Snx16, Snx27, Snx3, snz, Socs16D,
Socs36E, Socs44A, Sod1, Sod2, sofe, solo, Son, sordd1, Sos, sotv, sowah, sp3, spag, spartin, spas, Spase12, Spase22-23, Spase25, Spc105R, Spc25, spd-2, spdi, SpdS, Spec2, spel1,
spen, Spf30, Spf45, spg, Spg7, spi, spict, spin, spirit, Spn, spn-A, spn-B, spn-E, spn-F, Spn27A, Spn55B, Spn88Eb, spoon, Spp, SppL, Spps, Spred, Sps1, Sps2, Spt,
Spt-I, Spt20, spt4, Spt5, Spt6, Spt7, Sptz, Spx, sqd, sqh, Sqor, squ, sra, Sras, Src42A, Src64B, SREBP, Srg3, srl, Srlp, Srp14, Srp19, Srp54, Srp54k, Srp72,
SrpRalpha, Srrm1, Srrm234, srw, Srx, Sry-alpha, Sry-beta, Sry-delta, Ssadh, Ssb-c31a, Ssdp, Sse, ssh, Ssl1, ssp, ssp2, ssp3, SsRbeta, Ssrp, sstn, Ssu72, ssx, sta, Stam, Start1,
Stat92E, stau, stc, stck, step, sti, stil, Stim, Sting, Stip1, stl, Stlk, stmA, strat, Strip, Stt3A, Stt3B, STUB1, sturkopf, stwl, stx, Su(dx), su(f), Su(fu), Su(H),
su(Hw), Su(P), su(sable), Su(Tpl), Su(var)2-10, Su(var)2-HP2, Su(var)205, Su(var)3-3, Su(var)3-7, su(w[a]), Su(z)12, sub, subdued, sug, Sulf1, Sumo, sun, superdeath, Sur-8, Surf1, Surf6, sut1, SuUR, Suv3, Svil,
Svip, svr, sw, swa, SWIP, Swip-1, swm, sws, Swt1, sxc, Sxl, Syb, Sym, Synd, Syngr, Synj, Sys1, Syt14, Syx13, Syx16, Syx17, Syx18, Syx1A, Syx5, Syx6,
Syx7, Syx8, T48, Tab2, tacc, Taf1, Taf12, Taf13, TAF1B, TAF1C-like, Taf2, Taf3, Taf4, Taf6, Taf7, Taf8, Taf9, Tailor, Taldo, tamo, Tango10, Tango11, Tango14, Tango2, Tango5,
Tango6, Tango9, tank, tant, Tao, tapas, Tapdelta, Targ1, Targ2, Targ3, Task7, Tasp1, tay, Taz, Tbc1d22, TBC1D23, TBC1D5, Tbc1d8-9, Tbca, Tbcc, Tbce, Tbp, TBPH, Tcs3, Tcs5,
Tctp, Tdg, Tdrd3, tea, tef, tefu, tej, temp, Tes, tex, TFAM, Tfb1, Tfb4, Tfb5, TfIIA-L, TfIIA-S, TfIIB, TfIIEalpha, TfIIFalpha, TfIIS, Tg, Tgi, tgo, TH1, THADA,
THG, tHMG1, tHMG2, thr, ThrRS, Tif-IA, Tim10, Tim17b, Tim23, Tim8, Tim9a, timeout, tinc, Tip60, Tis11, tko, tkv, Tlk, Tm1, TM9SF2, TM9SF3, TM9SF4, Tmem131, Tmem18, Tmem214,
TMEM216, Tmem43, Tmep, Tmf, tmod, Tmtc3, Tmx3, Tnks, Tnpo, Tnpo-SR, toc, tok, Tom20, Tom40, Tom7, Tomosyn, Top1, Top2, Top3beta, TORIP, Torsin, tos, TP53INP, Tpc1, Tpi,
TpnC73F, TppII, Tpr2, Tpst, Tpt, tra, tra2, Traf6, tral, TRAM, Trap1, trbd, trbl, trc, Trc8, trem, Trf, Trf2, Trf4-1, trio, Trissin, Trl, Trm1, Trm7-32, Trmt112,
Trmt6, Trmt61, tRNA:Ala-AGC-2-8, tRNA:Gly-TCC-1-2, tRNA:Leu-TAA-2-1, tRNA:Met-CAT-1-1, tRNA:Pro-CGG-2-3, tRNA:Trp-CCA-2-2, tRNA:Trp-CCA-2-4, Trp1, Trpgamma, TrpRS, trr, Trs20, Trs31, trsn, trx, Trxr1, TrxT, Try29F, Ts, Tsc1, Tsen15, Tsen2, Tsen34,
Tsf2, TSG101, Tsp26A, Tsp39D, Tsp42Ed, Tsp42Ee, Tsp86D, Tsp96F, Tsp97E, Tspo, tsr, tst, tsu, Ttc19, Ttc7, Ttd14, tth, Tti1, TTLL12, TTLL4A, TTLL5, ttm50, ttv, tty, tub,
Tudor-SN, tum, tun, Tusp, tweek, twf, twin, twr, tws, twy, Txl, tyf, TyrRS, tzn, U2A, U2af38, U2af50, U3-55K, U4-U6-60K, Uba1, Uba2, Uba3, Uba4, Uba5, Ubc10,
Ubc2, Ubc4, Ubc6, Ubc7, UbcE2H, UbcE2M, Ube3a, Ube4A, Ube4B, Ubi-p5E, Ubi-p63E, ubl, UBL3, Ublcp1, Ubqn, Ubr1, Ubr3, Uch, Uch-L5, Uck, udd, udt, Uev1A, Ufc1, Ufd1,
Ufd4, Ufl1, Ufsp1, Ugalt, Uggt, UGP, Ugt316A1, Uhg1, Uhg2, Uhg3, Uhg4, Uhg5, Uhg8, Ulp1, unc, unc-104, Unc-115a, unc-119, unc-13, Unc-76, uncNacbeta, unk, Unr, Upf1, Upf2,
upSET, Uqcc1, UQCR-11, UQCR-14, UQCR-6.4, UQCR-C1, UQCR-C2, UQCR-Q, Use1, Usf, ush, usp, Usp1, Usp10, Usp12-46, Usp14, Usp15-31, Usp16-45, Usp2, Usp20-33, Usp32, Usp39, Usp47, Usp5, Usp7,
Utx, Uxs, Uxt, uzip, ValRS, Vamp7, Vang, vap, vas, Vav, velo, Veneno, vers, Vha100-1, Vha100-2, Vha13, Vha14-1, Vha16-1, Vha16-5, Vha26, Vha36-1, Vha55, Vha68-1, Vha68-2, VhaAC39-1,
VhaAC45, VhaM9.7-a, VhaM9.7-b, VhaM9.7-c, VhaPPA1-1, VhaSFD, Vhl, viaf, vib, vig, vig2, vih, vimar, Vinc, vir, vlc, Vlet, vls, Vml, vnc, Vps11, Vps13D, Vps15, Vps16A, Vps16B,
Vps2, Vps20, Vps24, Vps26, Vps28, Vps29, Vps33B, Vps35, Vps36, Vps37B, Vps39, Vps4, Vps45, Vps52, Vps53, Vps60, Vps8, Vrp1, vsg, Vsp37A, Vta1, vtd, Vti1a, wac, wake,
wap, wapl, wash, WASp, waw, wcd, wcy, wda, wdb, wde, Wdfy2, wdn, Wdr33, Wdr37, Wdr59, Wdr62, Wdr82, Wdr92, wds, Wee1, wek, wfs1, wge, wkd, wls,
wmd, Wnk, woc, wol, wrd, wrm1, wrm2, wts, wuho, wus, X11L, x16, Xbp1, xit, XNP, Xpac, Xpc, XRCC1, yata, yem, Yeti, Yip1d1, yki, Ykt6, YL-1,
YME1L, Yod1, Ype, Ypel, yps, yrt, Ythdc1, Ythdf, ytr, z, Zaf1, ZAP3, ZC3H3, Zcchc7, Zdhhc8, zetaCOP, zf30C, Zfrp8, Zif, Zip102B, Zip48C, Zip88E, Zip99C, ZIPIC, Ziz,
Zmynd8, Zn72D, ZnT49B, ZnT63C, ZnT77C, ZnT86D, zpg, Zpr1, zuc, Zwilch, Zyx
